Gene list: Qualitative Abnormality Of Granulocyte
Species: Homo sapiens
Database: Harmonizome dataset DisGeNET Gene-Disease Associations
Link: https://www.disgenet.org/browser/0/1/0/C0272183
Set type: disease
Association: gene-disease associations curated from genetic association studies
Measurement: genetic association by data aggregation from genome-wide association and other genetic association studies

Genes (20):
- ACTB (actin beta)
- ADAM17 (ADAM metallopeptidase domain 17)
- C5AR1 (complement C5a receptor 1)
- DOCK2 (dedicator of cytokinesis 2)
- ELK3 (ETS transcription factor ELK3)
- EPHB1 (EPH receptor B1)
- ESR1 (estrogen receptor 1)
- G6PC1 (glucose-6-phosphatase catalytic subunit 1)
- G6PC3 (glucose-6-phosphatase catalytic subunit 3)
- GABPA (GA binding protein transcription factor subunit alpha)
- HIF1A (hypoxia inducible factor 1 subunit alpha)
- HMGB1 (high mobility group box 1)
- HMOX1 (heme oxygenase 1)
- NFE2L2 (NFE2 like bZIP transcription factor 2)
- POTEF (POTE ankyrin domain family member F)
- RAC2 (Rac family small GTPase 2)
- SLC37A4 (solute carrier family 37 member 4)
- SLC6A2 (solute carrier family 6 member 2)
- SOD2 (superoxide dismutase 2)
- WDR1 (WD repeat domain 1)
